# larval melanophore stripe

Organism: Danio rerio
Source: ZFIN single-gene phenotypes, by affected structure or process
Aspect: zebrafish anatomy

A melanophore stripe that forms the immature pigment pattern.

Genes whose perturbation gives this phenotype (11):
- atp6ap1b (ATPase H+ transporting accessory protein 1b): (melanocyte translucent) atp6ap1b<hi112Tg/hi112Tg> ZDB-PUB-081008-15
- atp6v0ca (ATPase H+ transporting V0 subunit ca): (melanocyte translucent) atp6v0ca<hi1207Tg/hi1207Tg> ZDB-PUB-081008-15
- atp6v0d1 (ATPase H+ transporting V0 subunit d1): (melanocyte translucent) atp6v0d1<hi2188bTg/hi2188bTg> ZDB-PUB-081008-15
- atp6v1e1b (ATPase H+ transporting V1 subunit E1b): (melanocyte translucent) atp6v1e1b<hi577aTg/hi577aTg> ZDB-PUB-081008-15
- atp6v1f (ATPase H+ transporting V1 subunit F): (melanocyte translucent) atp6v1f<hi1988Tg/hi1988Tg> ZDB-PUB-081008-15
- atp6v1h (ATPase H+ transporting V1 subunit H): (melanocyte translucent) atp6v1h<hi923Tg/hi923Tg> ZDB-PUB-081008-15
- mitfa (melanocyte inducing transcription factor a): (melanocyte absent) mitfa<w2/w2> ZDB-PUB-160707-3
- mpv17 (mitochondrial inner membrane protein MPV17): (melanocyte decreased amount) mpv17<a9/a9> ZDB-PUB-160707-3
- pmela (premelanosome protein a): (low saturation) pmela<th236a/th236a> ZDB-PUB-970210-32
- slc45a2 (solute carrier family 45 member 2): (melanocyte absent) slc45a2<b4/b4> ZDB-PUB-160707-3; (melanocyte decreased amount) slc45a2<b4/b4> ZDB-PUB-160707-3
- vps11 (VPS11 core subunit of CORVET and HOPS complexes): (melanocyte decreased pigmentation) vps11<wsu1/wsu1> (AB) ZDB-PUB-110221-23; (melanocyte decreased pigmentation) AB + MO1-vps11 ZDB-PUB-110221-23; (decreased pigmentation) vps11<wsu1/wsu1> (AB) ZDB-PUB-110221-23

Further genes annotated to more specific terms (19):
cars1, cpsf1, dicer1, ful, galr1a, kita, mc1r, meox1, oca2, prdm1a, puz, shoc2, snp, sulf1, szl, tfec, trim33, tyr, uns

Identifier: ZFA:0005220
Parent terms: is a melanophore stripe
Child terms with annotated genes: dorsal larval melanophore stripe (7); ventral larval melanophore stripe (10); lateral larval melanophore stripe (10); yolk larval melanophore stripe (3)
